Organism: Homo sapiens
Source: Harmonizome dataset GO Biological Process Annotations 2015
Set type: biological process

Genes (61):
ABHD3, ACHE, APOA1, APOA2, APOA5, CDS1, CEPT1, CETP, CHAT, CHKA, CHKB, CHPT1, DBI, ENPP2, FABP5, GPAT4, GPLD1, LCAT, LIPC, LPCAT1, LPCAT2, LPCAT3, LPCAT4, LPIN1, LPIN2,
LPIN3, MBOAT1, MBOAT2, MECP2, PCYT1A, PCYT1B, PEMT, PHOSPHO1, PLA2G10, PLA2G12A, PLA2G15, PLA2G1B, PLA2G2A, PLA2G2D, PLA2G2E, PLA2G2F, PLA2G3, PLA2G4A, PLA2G4C, PLA2G4D, PLA2G4E, PLA2G4F, PLA2G5, PLA2G6, PLAAT3,
PLB1, PLBD1, PNPLA6, PNPLA8, PON1, SLC27A1, SLC44A1, SLC44A2, SLC44A3, SLC44A4, SLC44A5

Gene set: phosphatidylcholine metabolic process
The chemical reactions and pathways involving phosphatidylcholines, any of a class of glycerophospholipids in which the phosphatidyl group is esterified to the hydroxyl group of choline. They are important constituents of cell membranes. (Gene Ontology, GO_0046470)
Link: http://amigo.geneontology.org/amigo/term/GO:0046470
